GO term: cardiac muscle hypertrophy
Species: Sus scrofa
Database: Gene Ontology annotations
Description: The enlargement or overgrowth of all or part of the heart muscle due to an increase in size of cardiac muscle cells without cell division.
Identifier: GO:0003300
Parent terms: is a striated muscle hypertrophy
Child terms with annotated genes: cardiac muscle hypertrophy in response to stress (1)
Aspect: biological process
Evidence codes: IEA electronic annotation

Genes annotated directly (3):
- CSRP3 (cysteine and glycine rich protein 3): involved in, IEA
- CTF1 (cardiotrophin 1): involved in, IEA
- HTR2B (5-hydroxytryptamine receptor 2B): involved in, IEA

Further genes annotated to more specific terms (1):
- KLF15 (KLF transcription factor 15)
